# PERP

Organism: Homo sapiens
Source: miEAA, miRTarBase mature

microRNAs (26):
- hsa-miR-629-3p
- hsa-miR-4642
- hsa-miR-4684-3p
- hsa-miR-192-5p
- hsa-miR-6077
- hsa-miR-921
- hsa-miR-4722-5p
- hsa-miR-629-5p
- hsa-miR-3928-3p
- hsa-miR-215-5p
- hsa-miR-6867-3p
- hsa-miR-186-3p
- hsa-miR-6511b-5p
- hsa-miR-873-5p
- hsa-miR-3606-5p
- hsa-miR-4713-5p
- hsa-miR-5586-3p
- hsa-miR-153-5p
- hsa-miR-1179
- hsa-miR-136-5p
- hsa-miR-374b-3p
- hsa-miR-3915
- hsa-miR-1286
- hsa-miR-2116-3p
- hsa-miR-6811-5p
- hsa-miR-6873-5p
